# MAZ

Organism: Homo sapiens
Source: Harmonizome dataset Pathway Commons Protein-Protein Interactions
Set type: interacting protein
Association: protein-protein associations from low-throughput or high-throughput protein-protein interaction data
Measurement: association by data aggregation

MYC-associated zinc finger protein (purine-binding transcription factor).  (NCBI Entrez Gene Database, 4150)

Genes (328):
IER3IP1, TSC22D4, NUP50, SFPQ, IQGAP1, MSANTD4, MARK2, SKA3, ANXA2, BACH1, HMGB1, HP1BP3, USP10, H1-10, ZNF768, CFL1, TNRC6C, SRSF5, RRP1B, SRSF6, RCBTB1, TF, TFAM, CENPV, ZMAT5,
HNRNPD, RPS27, XRN2, G3BP2, CCDC59, HOXC9, SRSF2, RPL17, RPS4X, RAE1, SERPINE1, SNRPA, GTSE1, EWSR1, MYL6, TOP1, MRPS2, H1-2, CHAF1A, HECW2, MKI67, CCDC8, ESS2, SRP9, TOPBP1,
ABL1, CTPS1, CAD, RECQL, SRP19, RPS29, CSE1L, NIBAN2, ZNF787, MARCKS, NCOR1, TP53, SEC16A, DDX5, LSM2, DYNLL2, LDHB, RPS4Y1, RBM39, HNRNPU, RFC2, IPO5, RNPC3, EIF4H, TMEM214,
GFAP, TNPO1, JUN, POLRMT, TCEAL1, MRPS23, RPL35, GSTP1, XRCC1, ANAPC10, ASF1A, DDB2, FIS1, FUS, DNAJC9, PPIL1, RPS3, ASH2L, DDX1, PTBP3, MKNK2, CDK2, RAC3, RPS11, POLR2A,
H1-0, MSX1, RPRD1A, NUCLEOLIN, ETF1, BET1, RAB8B, TUBA1C, RPS28, COPG1, IGF2BP3, PRMT1, SRSF3, HEY1, YBX1, RBM3, MAP2K3, BPTF, ZC2HC1A, PGAM5, RPL30, BCL7C, G3BP1, MAP4, RBMX,
TNPO2, CPSF6, CAMSAP3, NEFM, NUP155, C19orf53, GNL3L, CUL2, FLYWCH1, PLS3, LIG3, HSP90AA1, ARL1, MZT2B, MED30, MSH3, POLG2, NXF1, MYL12A, KEAP1, RPA3, POLR2E, MCMBP, XRCC6, DUS3L,
SUB1, RAB23, DNAJA2, MSH2, SMARCA5, PES1, TFCP2, COX5B, POLR1C, OBSL1, TMEM160, SQSTM1, PDCD6, H1-5, HNRNPA0, RPS7, ALYREF, MAD2L1, NEB, FIP1L1, CELF2, DAZAP1, KLF16, RFC1, POLR3D,
RPL24, USP11, GET4, SNRNP35, SF3B5, GATAD2A, THOC2, TAF15, MAPKAPK2, THRAP3, SNX3, METTL17, TXN, RPS6, SACK1D, RAN, GCN1, PEG10, PFAS, GIPC1, SPATS2L, RPS8, RPA1, HMGB2, HSPA8,
RPL31, HIKESHI, TMPO, HNRNPA1, MAPK3, PABPN1, RPL23, CNOT12, AP3B1, RPL38, RAB10, RPS10, MKNK1, MYH10, EEF2, TRIP11, FBL, RPL8, RPL35A, MAPK14, TERF2, SRP14, RFC4, MGMT, PRPF31,
YKT6, NACA, POLR3A, YIPF1, DDB1, POLR3C, SSBP1, CDC23, TRIM33, TMED10, LENG1, TUBB, TIA1, CSNK2A1, SMARCB1, PARP1, PDCD7, SASS6, FOS, VAT1, UPF2, VWA8, ARL8B, YBX3, RPL22,
TIMM44, COL1A1, HSPA9, CNBP, CEP55, RAB1A, SLK, MPG, RPL19, SNAP29, UPF1, RABAC1, RPS9, RER1, SRSF7, RNASEH1, HMMR, MED8, SNRPE, PRKDC, H1-3, LSM14A, RPS14, RPL23A, PRPF19,
SEPTIN9, RPS24, RPA2, MAPKAPK3, RPL26L1, WDR48, H4C6, ACTR1A, SSRP1, DPP3, C1orf35, UHRF1, NOP9, RPS6KA4, BCAS2, CDC42, LIN28B, NIPSNAP2, TARDBP, HOXB9, RPL11, CLASP1, COA5, SEC24B, RBM45,
RBFOX2, DCC, XRCC5, HNRNPAB, HOXC8, SRI, RFC3, ARCN1, MRPS9, RNMT, PRC1, XPO1, XPO5, MAP7D2, IGF2BP1, GTF2I, CIRBP, HMGB3, DES, RPS23, HOXA9, LYZ, WDR41, TUBA1A, MARCKSL1,
DDX18, RPS19BP1, RPL26

Link: http://www.ncbi.nlm.nih.gov/gene/4150
